# NR2F2 (nuclear receptor subfamily 2 group F member 2)

Organism: Homo sapiens
Source: ChEA3, GTEx co-expression library
Content: the 300 genes whose expression follows the factor's most closely across GTEx samples

Co-expressed genes (300):
NR2F2-AS1, LETR1, LINC00924, TIMP2, ADAMTS9-AS2, MEOX2, PEAR1, ISLR, TTC28, BNC2, FIGN, SBSPON, ABCA10, CAVIN1, RBMS3, PODN, FBXL7, TSHZ3, C1S, SENP7, PLSCR4, ABCA8, MXRA8, TNS2, PRICKLE1,
DACT1, UTRN, HSPG2, RHBDF1, TRIB2, ARHGEF10, GULP1, PARD3B, NPHP3, CRTC3, SLC66A3, EPB41L2, ZNF559, CNTLN, SOX13, TBC1D2B, EVC, PDGFRB, IGFBP6, PDGFRL, AHNAK, EGFL8, CALHM2, MARVELD1, LTBP4,
SMARCE1, LHFPL6, STARD13, SERPING1, AHR, TMEM109, VIM, LAMB2, DENND6A, TCF7L1, REM1, KANK2, SYDE1, VGLL4, EDNRA, KANSL1L, EVC2, EBF2, SGCE, SORBS3, ZNF512, GLI1, FER, CRTAP, ZNF280D,
GLI2, HOXC5, NFATC4, ZNF665, RAB34, MATN2, FZD1, RAB3IL1, FOXD3, OLFML1, THSD7A, TULP3, OLFML2B, POGLUT3, IL17B, SEMA4C, FKBP7, SLC12A4, PLEKHA4, TMEM200B, PAPLN, SENP6, PRDM5, VIT, VPS13C,
ABCA9, SH3D19, ERCC6L2, LTBP3, DIO3OS, DUBR, ARHGAP42, ATF7, LEPROT, ITGA6, FBXL3, ROCK1, MAP7D3, PABPC5, RRAS, APBB2, EPS8, GAS2L3, INF2, UBE2Q2P1, NRP2, WTIP, EIPR1, CD81, GATAD1,
ECM2, ARHGEF17, SMCO3, PMP22, GLT8D2, MED12, RBM43, CEP120, CASKIN2, CAVIN3, ADCY3, MFAP5, NACC1, ARPC5L, IGFBP5, TNXB, PKDCC, EBF1, CYP2U1, UACA, CYBRD1, ARNT, MICA, FOXD3-AS1, LMO7DN,
SCN7A, SIX5, TMEM98, SCARF2, SETBP1, SMIM10, ABCA6, RYK, TSPAN4, C1R, RNASE4, NGFR, KCTD12, CCDC50, LZTS2, SYTL4, ATP8B2, WWTR1, GFRA3, PLXND1, CCDC102A, CASP12, EHD2, PLEKHH2, STARD9,
NHS, AGPAT3, FOXD2, KCNQ1OT1, PCDHB7, EHBP1, SFRP4, RHOJ, ABI3BP, GPC6, CLIC4, HECTD2, LINC02381, CHRDL1, MLST8, WSB1, GAB1, ATP11C, MYO1C, PTPN12, CD99, FLNB, PLEKHG2, GSK3B, A2M-AS1,
CHST14, STK3, U2SURP, WNT6, PPP2CA, SH3PXD2A, TLN1, JAM3, SLC25A21-AS1, DNAJC5, HOXD3, ZNF618, SOS1, PAWR, MINDY4, TGFBR3, TRIOBP, FGF7, COL18A1, FERMT2, TCEAL4, BNC2-AS1, CC2D2A, ZBTB8A, YAP1,
FMNL3, ARMCX1, BLOC1S2, DTWD1, SMAD4, COL28A1, ZKSCAN8, NEK1, SMAD5, DCN, LINC01139, TMEM248, OTUB1, PCOLCE-AS1, SETMAR, LGI4, COL6A4P1, FGD5, HGSNAT, TXNL4A, COL16A1, PRIMA1, ANKRD10, RHOA, PTGFR,
CREBZF, PDZRN4, DORIP1, TACC1, LMO7DN-IT1, LMTK2, COL8A2, PPT2, PHF2, SNX33, IFT52, MIEN1, MPHOSPH8, SPATA2, SNX9, TTC14, RSU1, ATL3, PRX, PCDHB12, GFOD3P, CINP, CWF19L2, HDAC7, TBX2-AS1,
AASS, ADGRA2, TNFSF12, DDAH2, HOXD4, ZNF514, SRRM1, LRCH3, TGFBR2, RBPMS, KIF7, APOD, INPP5B, FLRT2, MAMDC2, PKD2, RAI2, TMEM35B, ATP6V1F, GABPB2, DVL3, RBMX, BMP8B, MRGPRF-AS1, CLK1
